Organism: Mus musculus
Source: Gene Ontology annotations
Aspect: biological process
Evidence codes: IEA electronic annotation; IGI genetic interaction; IMP mutant phenotype; ISO sequence orthology; ISS sequence or structural similarity

Genes annotated directly (21):
- Stk3 (serine/threonine kinase 3): acts upstream of or within, IGI with Tnf PMID:20080598 | involved in, IEA
- Gsk3b (glycogen synthase kinase 3 beta): involved in, ISO
- Bcl2l1 (BCL2-like 1): acts upstream of or within, IMP PMID:10618441
- Gsn (gelsolin): involved in, IEA; ISO
- Atf7 (activating transcription factor 7): involved in, IGI with Atf2 PMID:17699753
- Mtch2 (mitochondrial carrier 2): acts upstream of or within, IGI with Bid PMID:20436477; IGI with Fas PMID:20436477
- Atf2 (activating transcription factor 2): involved in, IGI with Atf7 PMID:17699753
- Arf6 (ARF GTPase 6): acts upstream of or within, IMP (occurs in hepatocyte; occurs in liver) PMID:16880525
- Prkaa1 (protein kinase, AMP-activated, alpha 1 catalytic subunit): acts upstream of or within, ISO
- Krt8 (keratin 8): acts upstream of or within, IMP PMID:10747083
- Dnmt3a (DNA methyltransferase 3A): involved in, IEA
- Prkaa2 (protein kinase, AMP-activated, alpha 2 catalytic subunit): acts upstream of or within, ISO
- Bid (BH3 interacting domain death agonist): acts upstream of or within, IGI with Mtch2 PMID:20436477; IGI with Fas PMID:20436477 | involved in, ISS; IEA; ISO
- Pik3cg (phosphatidylinositol-4,5-bisphosphate 3-kinase catalytic subunit gamma): involved in, ISO
- Rb1 (RB transcriptional corepressor 1): acts upstream of or within, IMP (occurs in liver) PMID:11549719
- Kcnn4 (potassium intermediate/small conductance calcium-activated channel, subfamily N, member 4): involved in, ISO
- Casp8 (caspase 8): acts upstream of or within, IMP (occurs in hepatocyte; occurs in liver) PMID:15322156
- Stk4 (serine/threonine kinase 4): acts upstream of or within, IGI with Tnf PMID:20080598 | involved in, IEA
- Casp6 (caspase 6): involved in, ISS; IEA; ISO
- Krt18 (keratin 18): acts upstream of or within, IMP PMID:10747083
- Fas (Fas cell surface death receptor): acts upstream of or within, IGI with Bid PMID:20436477; IGI with Mtch2 PMID:20436477

GO term: hepatocyte apoptotic process
Any apoptotic process in a hepatocyte, the main structural component of the liver.
Identifier: GO:0097284
Parent terms: is a epithelial cell apoptotic process
